GO term: plus-end-directed vesicle transport along microtubule
Species: Homo sapiens
Database: Gene Ontology annotations
Description: The directed movement of a vesicle towards the plus end of a microtubule, mediated by motor proteins. This process begins with the attachment of a vesicle to a microtubule, and ends when the vesicle reaches its final destination.
Identifier: GO:0072383
Synonyms: microtubule plus-end-directed vesicle localization
Parent terms: is a vesicle transport along microtubule; is a plus-end-directed organelle transport along microtubule
Aspect: biological process
Evidence codes: IBA biological aspect of ancestor; IMP mutant phenotype; ISS sequence or structural similarity; TAS traceable author statement

Genes annotated directly (5):
- FYCO1 (FYVE and coiled-coil domain autophagy adaptor 1): involved in, IMP PMID:20100911; IBA
- KIF13A (kinesin family member 13A): involved in, ISS
- KIF3A (kinesin family member 3A): involved in, TAS PMID:16298999
- KIF3B (kinesin family member 3B): involved in, TAS PMID:16298999
- KIFAP3 (kinesin associated protein 3): involved in, TAS PMID:16298999
